GO term: hydrogen peroxide biosynthetic process
Species: Drosophila melanogaster
Database: Gene Ontology annotations
Description: The chemical reactions and pathways resulting in the formation of hydrogen peroxide (H2O2), a potentially harmful byproduct of aerobic cellular respiration which can cause damage to DNA.
Identifier: GO:0050665
Synonyms: H2O2 biosynthetic process; hydrogen peroxide anabolism; hydrogen peroxide biosynthesis; hydrogen peroxide formation; hydrogen peroxide generation; hydrogen peroxide synthesis
Parent terms: is a hydrogen peroxide metabolic process; is a reactive oxygen species biosynthetic process
Aspect: biological process
Evidence codes: IGI genetic interaction; IMP mutant phenotype

Genes annotated directly (1):
- ACOX1 (acyl-CoA oxidase 1): involved in, IGI with Cat PMID:32169171; IMP PMID:32169171
